GO term: xenobiotic transmembrane transport
Species: Canis lupus familiaris
Database: Gene Ontology annotations
Description: The process in which a xenobiotic, a compound foreign to the organism exposed to it, is transported across a membrane. It may be synthesized by another organism (like ampicilin) or it can be a synthetic chemical.
Identifier: GO:0006855
Synonyms: drug membrane transport
Parent terms: is a xenobiotic transport; is a transmembrane transport
Aspect: biological process
Evidence codes: IEA electronic annotation; ISS sequence or structural similarity

Genes annotated directly (1):
- ABCB11 (ATP binding cassette subfamily B member 11): involved in, ISS; IEA

Genes annotated directly: involved in, IEA (7):
- ABCA8 (ATP binding cassette subfamily A member 8)
- ABCC2 (ATP binding cassette subfamily C member 2)
- ABCC3 (ATP binding cassette subfamily C member 3)
- ATP8B1 (ATPase phospholipid transporting 8B1)
- ATRAID (all-trans retinoic acid induced differentiation factor)
- SLC37A3 (solute carrier family 37 member 3)
- SLC47A1 (solute carrier family 47 member 1)
